E2F8 human tf ARCHS4 coexpression
Homo sapiens, Enrichr library ARCHS4 TFs Coexp

Set type: genes whose expression correlates most with the named gene across public RNA-seq samples
Resource: http://amp.pharm.mssm.edu/archs4

Genes (299):
ABCE1, ALYREF, ANAPC1, ANLN, ARHGAP11A, ARHGAP11B, ARHGAP19, ARIH2OS, ASPM, ATAD2, ATIC, AURKA, AURKB, BARD1, BAZ1B, BIRC5, BLM, BRCA1, BRCA2, BRIP1, BUB1, BUB1B, BUB3, CCNA2, CCNB1,
CCNE1, CCNE2, CCNF, CCT3, CCT5, CCT6A, CCT7, CCT8, CDC20, CDC25A, CDC45, CDC6, CDCA2, CDCA3, CDCA4, CDCA5, CDCA7, CDCA7L, CDCA8, CDK1, CDK2, CDKN3, CDT1, CENPE, CENPI,
CENPM, CENPN, CENPO, CENPU, CEP55, CEP85, CHAF1A, CHEK1, CIP2A, CKAP2, CKAP2L, CKAP5, CKS1B, CLSPN, CNOT1, CSE1L, CTPS1, DCLRE1A, DDX11, DDX12P, DDX21, DEK, DEPDC1, DEPDC1B, DHFR,
DHFRP1, DHX9, DIAPH3, DKC1, DLGAP5, DNAJC9, DSCC1, DTL, E2F1, E2F2, ECT2, EIF4G1, ERCC6L, ESCO2, ESPL1, EXO1, EZH2, FAM111B, FANCA, FANCG, FANCI, FBXO5, FEN1, FOXM1, G3BP1,
GART, GINS1, GINS2, GMNN, GTSE1, H2AX, H2AZ1, HASPIN, HAT1, HCFC1, HEATR1, HJURP, HMGB1, HMGB2, HMMR, HNF1A, HNRNPA2B1, HNRNPAB, HNRNPD, HNRNPF, HNRNPU, HSPD1, ILF2, ILF3, INCENP,
IPO5, IQGAP3, JPT2, KCNMB1, KIF11, KIF14, KIF15, KIF18B, KIF20A, KIF22, KIF23, KIF24, KIF2C, KIF4A, KIFC1, KNL1, KNTC1, KPNB1, LARP1, LBR, LIG1, LIN9, LMNB1, LMNB2, LRPPRC,
MAD2L1, MASTL, MCM10, MCM2, MCM3, MCM4, MCM5, MCM6, MCM7, MCM8, MDC1, MELK, MKI67, MND1, MSH2, MTFR2, MTHFD1, MTHFD2, MYBL2, NAA50, NCAPD2, NCAPD3, NCAPG, NCAPG2, NCAPH,
NDC80, NEIL3, NEMP1, NOLC1, NONO, NOP14, NSD2, NUF2, NUP153, NUP188, NUP205, NUP210, NUP62, NUSAP1, OIP5, ORC1, PA2G4, PAICS, PARP1, PBK, PCLAF, PCNA, PDCD11, PHF19, PKMYT1,
PLK1, PLK4, POC1A, POLA1, POLA2, POLD1, POLD3, POLE, POLQ, PPIA, PRC1, PRIM2, PRKDC, PRPF8, PRR11, PTBP1, RACGAP1, RAD21, RAD51, RAD51AP1, RAD54B, RAD54L, RAN, RBBP8, RCC1,
RCC2, RECQL4, RFC2, RFC3, RFC4, RFC5, RFWD3, RNASEH2A, RRM1, RRP1B, RUMY1, RUMY2, RUMY3, RUMY4, SAE1, SAPCD2, SASS6, SENP1, SERBP1, SF3B3, SGO1, SHCBP1, SHMT2, SKA3, SLC29A1,
SMC1A, SMC2, SMC4, SMPD4, SNRNP200, SPAG5, SPC24, SPDL1, SRPK1, SRSF1, SRSF10, SRSF2, SSRP1, STIL, STIP1, SUPT16H, SYNCRIP, TACC3, TARS1, TCF19, TCF3, TFDP1, TICRR, TIMELESS, TK1,
TMPO, TOPBP1, TPX2, TRIP13, TROAP, TSR1, TTF2, TTK, TUBA1B, TUBB, TYMS, UBE2T, UBR7, URB2, USP1, VDAC1, VRK1, WDHD1, WDR5, WDR62, WDR76, XRCC5, ZNF367, ZWINT
